Double Outlet Right Ventricle
Homo sapiens, DisGeNET, all sources

UMLS: C0013069
Class: Congenital Abnormality

Score 0.3 or more (3):
- CFC1 (cryptic, EGF-CFC family member 1)
- GDF1 (growth differentiation factor 1)
- YES1 (YES proto-oncogene 1, Src family tyrosine kinase)

Score 0.1 to 0.3 (28):
- ECE1 (endothelin converting enzyme 1)
- CFC1B (cryptic, EGF-CFC family member 1B)
- TBX1 (T-box transcription factor 1)
- ZFPM2 (zinc finger protein, FOG family member 2)
- NR2F2 (nuclear receptor subfamily 2 group F member 2)
- NKX2-5 (NK2 homeobox 5)
- GATA4 (GATA binding protein 4)
- GATA6 (GATA binding protein 6)
- MMP2 (matrix metallopeptidase 2)
- MMP14 (matrix metallopeptidase 14)
- PAH (phenylalanine hydroxylase)
- PEX19 (peroxisomal biogenesis factor 19)
- TBX2 (T-box transcription factor 2)
- UBE2A (ubiquitin conjugating enzyme E2 A)
- ARID1A (AT-rich interaction domain 1A)
- SEMA3E (semaphorin 3E)
- TMEM94 (transmembrane protein 94)
- WASHC5 (WASH complex subunit 5)
- CERS1 (ceramide synthase 1)
- CHD7 (chromodomain helicase DNA binding protein 7)
- TBC1D24 (TBC1 domain family member 24)
- CRELD1 (CRELD disulfide isomerase 1)
- TRAF7 (TNF receptor associated factor 7)
- LRRC56 (leucine rich repeat containing 56)
- NKX2-6 (NK2 homeobox 6)
- GATA5 (GATA binding protein 5)
- PKD1L1 (polycystin 1 like 1, transient receptor potential channel interacting)
- ZFPM2-AS1 (ZFPM2 antisense RNA 1)

Score below 0.1, mostly text-mined (17):
- GPC3 (glypican 3)
- ISL1 (ISL LIM homeobox 1)
- MEF2C (myocyte enhancer factor 2C)
- ZIC3 (Zic family zinc finger 3)
- CHDH (choline dehydrogenase)
- DVL3 (dishevelled segment polarity protein 3)
- FGFR2 (fibroblast growth factor receptor 2)
- PAX3 (paired box 3)
- PITX2 (paired like homeodomain 2)
- TGFB2 (transforming growth factor beta 2)
- IFT88 (intraflagellar transport 88)
- HAND1 (heart and neural crest derivatives expressed 1)
- MATR3 (matrin 3)
- WDFY3 (WD repeat and FYVE domain containing 3)
- MESP1 (mesoderm posterior bHLH transcription factor 1)
- MOSPD1 (motile sperm domain containing 1)
- TBX20 (T-box transcription factor 20)
